Organism: Mus musculus
Source: Mouse Genome Informatics, Mammalian Phenotype annotations of single-gene genotypes

Genes whose perturbation gives this phenotype (9):
- Cttnbp2 (cortactin binding protein 2): Cttnbp2<tm1b(KOMP)Wtsi>/Cttnbp2<tm1b(KOMP)Wtsi>
- Pepd (peptidase D): Pepd<tm1a(KOMP)Wtsi>/Pepd<tm1a(KOMP)Wtsi>
- Cog6 (component of oligomeric golgi complex 6): Cog6<tm1a(EUCOMM)Wtsi>/Cog6<tm1a(EUCOMM)Wtsi>
- Pclaf (PCNA clamp associated factor): Pclaf<tm1a(EUCOMM)Wtsi>/Pclaf<tm1a(EUCOMM)Wtsi>
- Arpc1b (actin related protein 2/3 complex, subunit 1B): Arpc1b<tm1a(EUCOMM)Wtsi>/Arpc1b<tm1a(EUCOMM)Wtsi>
- Hbs1l (Hbs1-like (S. cerevisiae)): Hbs1l<tm1a(KOMP)Wtsi>/Hbs1l<tm1a(KOMP)Wtsi>
- Dph6 (diphthamine biosynthesis 6): Dph6<tm1a(KOMP)Wtsi>/Dph6<tm1a(KOMP)Wtsi>
- Gmds (GDP-mannose 4, 6-dehydratase): Gmds<tm1a(KOMP)Wtsi>/Gmds<tm1a(KOMP)Wtsi>
- Bach2 (BTB and CNC homology, basic leucine zipper transcription factor 2): Bach2<tm1a(EUCOMM)Wtsi>/Bach2<tm1a(EUCOMM)Wtsi>

Phenotype: increased memory CD4-positive, CD25-positive, alpha-beta regulatory T cell number
increase in the number of the CD4+, CD25+ alpha-beta regulatory T cells with a CD44+ CD62L- memory phenotype
Identifier: MP:0013430
Parent terms: is a increased CD4-positive, CD25-positive, alpha-beta regulatory T cell number; is a abnormal memory CD4-positive, CD25-positive, alpha-beta regulatory T cell number
